Organism: Homo sapiens
Source: Harmonizome dataset CTD Gene-Chemical Interactions
Set type: chemical
Association: gene-chemical associations by manual literature curation
Measurement: association by literature curation

Genes (11):
- TNF (tumor necrosis factor)
- CAT (catalase)
- BCL2 (BCL2 apoptosis regulator)
- CREB1 (cAMP responsive element binding protein 1)
- CASP9 (caspase 9)
- ARNT (aryl hydrocarbon receptor nuclear translocator)
- HIF1A (hypoxia inducible factor 1 subunit alpha)
- NMBR (neuromedin B receptor)
- CASP3 (caspase 3)
- ATF1 (activating transcription factor 1)
- TNFRSF1A (TNF receptor superfamily member 1A)

Gene list: Mimosine
Link: http://ctdbase.org/detail.go?type=chem&acc=D008898
